Regulator (lncRNA or gene): DUBR (DPPA2 upstream binding RNA)
Species: Homo sapiens
Database: LncTarD

Positively regulated targets (1):
- CIP2A (cellular inhibitor of PP2A): Hepatocellular carcinoma, ceRNA(miR-520d-5p), cell stemness(+);chemoresistance(+);; PMID 34958891
